Organism: Homo sapiens
Source: DSigDB
Evidence: approved drug, PubChem bioassay activity

Targets (11):
- ADRA1D (adrenoceptor alpha 1D): IC50 0.472 uM
- ADRA2A (adrenoceptor alpha 2A): IC50 0.041 uM
- ADRA2B (adrenoceptor alpha 2B): IC50 0.149 uM
- ADRA2C (adrenoceptor alpha 2C): IC50 1.106 uM
- HTR2A (5-hydroxytryptamine receptor 2A): IC50 0.392 uM
- HTR2B (5-hydroxytryptamine receptor 2B): IC50 0.097 uM
- HTR2C (5-hydroxytryptamine receptor 2C): IC50 0.204 uM
- MAOA (monoamine oxidase A): IC50 1.787 uM
- MAP3K3 (mitogen-activated protein kinase kinase kinase 3)
- NISCH (nischarin): Ki 0.03467 uM
- TAAR1 (trace amine associated receptor 1): IC50 1.173 uM; EC50 3.327 uM

Compound: guanabenz
